Organism: Homo sapiens
Source: Probes & Drugs

Targets (10):
- AMPC: biochemical pActivity 5.35
- CYP2C19 (cytochrome P450 family 2 subfamily C member 19): biochemical pActivity 4.6
- CYP2C9 (cytochrome P450 family 2 subfamily C member 9): biochemical pActivity 5.05
- CYP2D6 (cytochrome P450 family 2 subfamily D member 6 (gene/pseudogene)): biochemical pActivity 4.8
- CYP3A4 (cytochrome P450 family 3 subfamily A member 4): biochemical pActivity 5.5
- KMT2A (lysine methyltransferase 2A): biochemical pActivity 5.15
- MEN1 (menin 1): biochemical pActivity 5.15
- NPSR1 (neuropeptide S receptor 1): biochemical pActivity 5.8
- PKM (pyruvate kinase M1/2): biochemical pActivity 4.7
- RORC (RAR related orphan receptor C): biochemical pActivity 4.9

Compound: ML079
